CELSR3
Homo sapiens, Harmonizome dataset Pathway Commons Protein-Protein Interactions

cadherin, EGF LAG seven-pass G-type receptor 3. This gene belongs to the flamingo subfamily, which is included in the cadherin superfamily. The flamingo cadherins consist of nonclassic-type cadherins that do not interact with catenins. They are plasma membrane proteins containing seven epidermal growth factor-like repeats, nine cadherin domains and two laminin A G-type repeats in their ectodomain. They also have seven transmembrane domains, a characteristic feature of their subfamily. The encoded protein may be involved in the regulation of contact-dependent neurite growth and may play a role in tumor formation. [provided by RefSeq, Jun 2013] (NCBI Entrez Gene Database, 1951)

Link: http://www.ncbi.nlm.nih.gov/gene/1951
Set type: interacting protein
Association: protein-protein associations from low-throughput or high-throughput protein-protein interaction data
Measurement: association by data aggregation

Genes (31):
- ABL1 (ABL proto-oncogene 1, non-receptor tyrosine kinase)
- CLUH (CLUH binding protein of NUMT mRNA)
- CSNK2A1 (casein kinase 2 alpha 1)
- CSNK2A2 (casein kinase 2 alpha 2)
- CSNK2B (casein kinase 2 beta)
- CTNND1 (catenin delta 1)
- CTNND2 (catenin delta 2)
- DST (dystonin)
- EGFR (epidermal growth factor receptor)
- ERBB2 (erb-b2 receptor tyrosine kinase 2)
- ERBB3 (erb-b2 receptor tyrosine kinase 3)
- ERBB4 (erb-b2 receptor tyrosine kinase 4)
- FER (FER tyrosine kinase)
- FYN (FYN proto-oncogene, Src family tyrosine kinase)
- GRB2 (growth factor receptor bound protein 2)
- IFT140 (intraflagellar transport 140)
- MCM3AP (minichromosome maintenance complex component 3 associated protein)
- NCK1 (NCK adaptor protein 1)
- PPP1R26 (protein phosphatase 1 regulatory subunit 26)
- PTPN1 (protein tyrosine phosphatase non-receptor type 1)
- RACGAP1 (Rac GTPase activating protein 1)
- RYK (receptor like tyrosine kinase)
- SCAPER (S-phase cyclin A associated protein in the ER)
- SGSM2 (small G protein signaling modulator 2)
- SPTBN2 (spectrin beta, non-erythrocytic 2)
- SPTBN4 (spectrin beta, non-erythrocytic 4)
- SRC (SRC proto-oncogene, non-receptor tyrosine kinase)
- SWAP70 (switching B cell complex subunit SWAP70)
- TRIP12 (thyroid hormone receptor interactor 12)
- TSPYL4 (TSPY like 4)
- UACA (uveal autoantigen with coiled-coil domains and ankyrin repeats)
